extracellular region
Homo sapiens, Harmonizome dataset COMPARTMENTS Text-mining Protein Localization Evidence Scores

The space external to the outermost structure of a cell. For cells without external protective or external encapsulating structures this refers to space outside of the plasma membrane. This term covers the host cell environment outside an intracellular parasite. (Gene Ontology, GO_0005576)

Set type: cellular component
Association: protein-cellular component associations from automated text-mining of biomedical literature
Measurement: association by text-mining

Genes (2936):
APOB, FN1, CRP, ALB, INS, APOE, PLG, F2, SERPINC1, TGFB1, BGLAP, IGF1, F3, LPA, APOA1, ALPL, ALPP, ALPG, MMP2, VWF, MMP9, COG2, ACAN, PLAT, IGFBP3,
MMP1, TIMP1, LPL, FTL, FTH1, COL1A2, TF, SERPINE1, LDLR, TNF, IL6, PTH, F7, IGFBP1, SPP1, IL1B, ACE, ITGA2B, F8, DCN, CETP, SOD2, MMP13, FGF2, SERPINF2,
BMP2, IGFBP2, SEBOX, COL1A1, CCN2, CD44, APOA2, TNC, MMP3, TIMP2, SCARB1, SOD3, LCAT, TTR, PON1, CD79A, SELP, ICAM1, APOC3, CD4, CCL2, SOX9, F5, LEP, RUNX2,
BGN, COL2A1, NID1, FBN1, PLAU, MMP14, CSN1S1, LOX, CD36, AKT1, IGFBP5, OLR1, KNG1, HP, HPR, REN, VEGFA, COL7A1, HMGCR, CAT, LAMB2, PROS1, ITGA2, MPO, VCAM1,
MGAM, SCARB2, SPARC, ABCA1, SHBG, PPBP, IBSP, PLA2G1B, NOS3, FBL, HBA2, VCAN, HBA1, JUN, SMAD2, CD34, SERPINH1, GOT2, THBD, COL18A1, ITGB3, LYZ, PF4, PCSK9, FGF1,
CDK5, IL1A, GOT1, IAPP, TNFRSF11B, ELANE, SDC2, NPPA, COL17A1, CASP3, COL4A3, MMP8, HFE, GP6, COMP, F2R, MMP7, CP, BMP7, SELE, ACP3, COL3A1, DNAH8, TGFB3, SAA1,
GPX1, AMH, DECR1, ELN, MTTP, PPARG, HMGB1, F12, TGFB2, PLA2G7, SLC1A2, COL4A5, GPX4, GPX5, B2M, GGT1, TLR4, EGFR, SMAD3, CDH1, TFRC, CD68, ACHE, SRC, FMOD,
CXCL8, GCG, EDN1, SP7, PTGS2, IGFBP6, IL10, ITGAM, PDGFB, PCNA, F9, THBS1, FBLL1, P2RY2, LUM, TP53, LIPC, PLTP, TIMP3, ANXA5, NGF, TSPO, PRNP, ADA, CST3,
CSF2, FOS, NT5E, PCLAF, CD40LG, P2RX7, GNRH1, CTSK, HTR1A, AGER, IGF2, DAG1, FST, COL10A1, C3, INHA, HAMP, AFP, CALM1, FGB, MAPK8, CALM2, CALM3, CTSB, CDKN2A,
TFPI, SLC1A3, APOC2, HPSE, ESR1, COL4A1, CALCA, PAPPA, FLT1, SMAD7, POMC, IVD, CXCL12, RETN, SLC6A4, KDR, APP, BCHE, EDA, CYP7A1, IHH, FGA, MBTPS1, BMP1, MTHFR,
APOH, PTHLH, FGG, TLR2, ADAMTS4, LGALS3, BMP4, COL6A1, APCS, AVP, GLB1, MYDGF, STAT3, ITGB1, TAC1, FGF7, IGF1R, ADAMTS5, IL2, TGM4, HPX, MMP12, LTF, GJA1, COL4A4,
CTSS, IL4, ITGA6, CD40, THY1, DDR1, PGF, GHR, DDR2, ERBB2, FOXP3, DNTT, COL5A1, INSR, CPB2, ABCG1, APOA5, TNFSF11, FBN2, TNFRSF1B, CCL3, IL1RN, NOTCH1, IL17A, GDF5,
ADCY2, NPR1, PRL, MAEA, COL11A1, GAPDH, LAP3, GUCY2C, RARA, VLDLR, IL23A, CDKN2D, ASIC1, BAX, VCL, GGT2P, ADAMTS3, ASRGL1, IL12B, SDC1, SAA2, LAMA2, ENTPD2, MAPK3, EDNRA,
PPARA, TGFBR2, COL6A3, HRAS, HSPA4, APOA4, BSG, NAMPT, MFAP2, SYK, LAMC2, PEPD, MET, CCND1, SERPIND1, PTPN11, LAMB3, NPHS1, MAPK14, PLA2G2A, BDNF, ENTPD1, TAP1, CXCL10, CDH5,
CMA1, SOST, CTSD, C5AR1, FGFR2, COL11A2P1, JAK2, CHD1L, AKR1B1, HBEGF, CTSG, TNFRSF1A, ESAM, ITGA5, COL11A2, FGFR1, CCR2, RAC1, CHRNA4, SST, CASR, RAC3, MGP, AHSG, CD86,
MATN1, P2RY6, FURIN, MMP25, DSPP, SERPINB1, DLL1, C1S, HGF, MUL1, TIMP4, COL9A2, MAPT, SFRP1, CCR5, EBI3, S100A4, MBL2, SERPINA1, AGT, IGFBP7, SFTPD, LIPG, IL12RB1, ACTB,
PRF1, COL6A2, TGM2, F10, FBLN2, NOG, ACTG1, SREBF2, CCL5, MB, TRH, AMELX, KLK3, COL9A1, ITGA4, COL5A2, CNR1, TH, LRP5, USF1, APOC1, NPS, PROM1, PTGDS, ENPP2,
PRG4, KLKB1, ITGB4, HMOX1, CCK, AMELY, PTPRD, PON2, FGF23, FBLN1, COL4A2, THPO, LTBP1, MUC5B, ADAMTS13, TRPV1, THBS2, ANGPT1, RELN, TG, HMGA2, FDPS, CARD17P, IGFBP4, GUSB,
CHRD, CXCL1, MUC2, HIF1A, CTSL, EGR1, PTGIR, GSTA1, GSTA3, GSTA4, TJP1, GFAP, GSTA2, IGHV3-30, FCN2, BMP6, PTPN12, CDH2, TNXA, FSHR, SULT2A1, TNXB, CD63, MME, IFNA1,
LGALS1, ITGB2, DKK1, ADORA1, NCAM1, CDKN1A, SREBF1, PIK3C2A, ITGA1, ADK, SCARF1, GSR, NID2, HAS2, FASLG, GHRL, P2RX4, MUC1, COL9A3, DPP4, VDR, IL18, ITGAL, CSN2, GP1BA,
IL27, F13A1, MTOR, IRS1, ADO, PXN, NR3C2, COX5A, HRG, COL14A1, TAT, PLA2G10, ATP12A, P2RX1, HSPD1, PARP1, ATP4A, LRP2, RET, PRTN3, KERA, LEPR, STAT1, AGTR1, RNASE3,
TGFBR1, FLG, FASN, ENPP1, CA2, GC, RNASEH2A, GLUL, LOXL2, TNMD, CCL4, OCLN, CFTR, P2RX2, RBP4, ITGA3, IVL, ZHX2, ANGPTL4, CREB1, FBLN5, ITGAV, FRZB, AMBP, SLC6A1,
CCN1, PON3, CD80, SMAD4, HLA-C, TGFBI, ERVW-1, ILK, CEL, OSM, LAMA5, FBXL20, SRY, IL3, AAAS, ADAMTS1, RHO, C1R, HTR3A, PLOD2, CDK4, CSN3, CADM1, CAV1, ANGPTL3,
P3H1, SULF2, S100A12, SELL, SLC2A1, CCL13, TXN, CYGB, HSPG2, NPY, MBP, LTBP2, PSMC6, MEOX2, CD9, MRC2, MYD88, CTSC, NSG2, SHH, MIF, GSN, MMP10, APOD, MCAM,
PTGS1, IL2RA, NTS, COLQ, CBS, CRTAP, VEGFC, S100B, EPO, IFNGR1, COL4A6, VIP, DRD2, TLR3, PLCG2, TBXA2R, CD47, COMT, GPX3, CLU, TSHR, CASP8, HTRA1, PNLIP, LTBP3,
CTRL, CLEC2B, BCAN, FGFR3, DMD, CD83, F2RL1, SULF1, GH1, ANXA2, ABCB1, NOX4, CXCR2, DMRTA1, NGFR, MMD, SPINK5, LRP8, SFRP2, GLS2, SERPINB2, SDC4, ABCG8, MLX, FCN1,
P4HB, FDFT1, CXCL16, SLC29A1, ADAM17, LYVE1, PTPN3, ABCG5, RPSA, B3GAT1, GABBR1, GRP, GHRH, CASP9, SPHK1, AQP4, TBXAS1, P2RY11, PPAN-P2RY11, HLA-B, PDGFRB, GDNF, LAMC1, IDO1, CLEC3A,
S100A9, TBX21, EIF2AK3, APOM, CFH, ITGB8, KRT14, NOS2, S100A8, CXCL9, WNT3A, CTLA4, FOLH1, MATN3, CD38, OGN, CCR1, GPR68, ANGPT2, GPX2, TLR9, CD69, PLGLB1, CLEC10A, CDC42,
NPPC, SOX5, CD163, LALBA, NPC1L1, GRB2, MMP11, ENO2, MRC1, MANBA, NFKBIA, PTEN, SOAT1, ITGB7, ITGB6, COG1, TRIM37, SERPINA4, ADORA2A, EPOR, SOX6, VASP, NPHS2, CRH, MFAP5,
GDF6, NPPB, GRM2, CAMP, NSF, LTA, KRAS, ACE2, MATN2, BACE1, IL13, MSTN, CXCL5, PSEN1, MATK, KRT19, CFP, CR1, NPC1, ETV3, CYBA, IL6R, MMP16, ENTPD3, KRT18,
MYLK, PTCH1, WT1, CSF1R, COL8A1, FCGR1A, IGKV1-17, LOXL1, GAST, CALR, ADM, BCL2L1, WNT5A, CD151, KCNJ2, G6PD, NOTCH4, GSK3B, EMILIN1, ITM2B, JAG1, POU2F3, ERBB3, CDK2, PROCR,
FCN3, PTH1R, CHI3L1, GPIHBP1, PLA2G4A, MCM8, GRM1, IFNG, TYRO3, TSKU, PKM, REL, CCL20, CD19, LPO, APOF, MOG, CYB5R3, GZMB, PI3, FCGR2A, OPRM1, GPI, PGR, IL27RA,
BMP3, TIE1, TNFSF13B, MASP2, CABIN1, FYN, SERPING1, MASP1, UTS2, P2RX3, CD81, AREG, SEMA3A, DUOX1, HAS1, COL8A2, ACTA1, PDPN, DSG3, NRAS, SIRPA, LIPE, ITIH4, LCN2, NR3C1,
PYGB, PYGL, PTPRZ1, COL13A1, SERPINA5, S1PR2, NOTCH3, PYGM, DSG1, LYN, GP9, ANG, INHBA, PKD1, LAMA4, HSP90AA1, HAPLN1, NAAA, DUOX2, SLC8A1, ADIPOQ, PLOD1, ST14, CXCR3, ADRA1D,
POSTN, AR, KCNMA1, NELFCD, CCN3, PANX1, ADAM10, CDK5R1, NFAT5, RXFP1, EPX, TNFSF10, TRPM7, SORT1, C1QBP, SELPLG, CCKBR, IFNA2, TACR1, PPIB, SCD, IL5, TAGLN, LCK, ANXA1,
GRIN2B, PTAFR, SOCS3, FABP4, FRAS1, ACVR1B, KL, LY96, CALCR, MYOD1, CYP2E1, ZP4, RECK, NES, C1QA, PROC, LBP, SLC6A2, IDE, STAT6, HSD3B1, CD5, IGF2R, SP1, MYOG,
FABP2, ASPN, TGFA, CHAD, MMP19, PREP, PLCG1, KRT10, RDH11, SFTPC, BMPER, HNF4A, CXCR4, ESR2, LRP6, PLCL1, MAOA, KLK11, GRM5, GLS, PTGER4, CFD, PCDH8, DPT, ODC1,
SYP, PTN, IFNB1, IRF6, CXCL2, LAMA1, TYR, HK1, CD55, GDF7, HAS3, TLR5, ADRB2, NCAN, MIA, OPTC, BCL2, TINAG, LATS1, ABCG2, CA9, MAP2K3, JAK1, ZP1, MGAT4C,
MAPK1, IFNGR2, KLK1, HLA-A, GRIN2A, MPL, ICAM2, AZU1, RPS6KB1, IL12RB2, PDYN, LAIR1, TRPC3, RPS19, STAT4, CCR7, LAMA3, PTK2, UMOD, BCAM, PLOD3, GATA3, ALK, SLC1A6, PRRC2A,
HRH2, MEPE, GDF15, CCR3, ALOX5, MDM2, TGM1, KRT8, PCOLCE, S1PR1, CFB, INSL3, CCL11, MYOC, NRP1, CAST, IL11, CILP, DNM2, AMBN, ZP2, SLC1A1, CD276, ADAM12, LAIR2,
TNNT2, FCGR2B, TRPC6, LHCGR, PPIA, PDE5A, CSH2, FREM1, OMD, CDKN1B, KRT3, GIP, GAL, ADGRE5, FKTN, SIRT1, ERBB4, PPIG, ALLC, CCN4, MMP28, MIR21, GFER, LPP, MUSK,
TLR7, ALCAM, CDK6, GREM2, SLC7A11, COL12A1, DSP, ENAM, DGAT2, LOXL3, STX2, KAT5, CSH1, DLX5, SDC3, PAPPA2, TSLP, FREM2, CTHRC1, VEGFB, GET4, CHAT, TRPV4, SMPD1, FBN3,
CLDN7, FLNA, GCK, PRELP, KRT7, ECM1, ANPEP, PCSK6, EDN3, TBX1, TLR1, TPO, PADI4, HCAR2, ETS1, WIF1, MAP2K1, CA4, CLDN1, MAG, CENPV, DPYD, FGF21, EIF4G2, IL22,
ADCYAP1, NTN1, MDK, NR1H3, MYH11, INHBB, SLC25A16, PER1, CELSR2, IRF1, KCNK9, RPE65, LTBP4, PER2, SFRP4, MPV17, MUC4, CES1, ADORA2B, PRSS8, TNR, MPIG6B, ZP3, ST8SIA2, MAPK9,
LAMP1, FGD1, FKBP10, SPINT1, PHEX, LAX1, NR1H4, DGAT1, PRSS1, AQP1, AOC3, TFG, NF1, PTGES, SLPI, PCSK7, ADGRG1, P2RY14, STC1, MFGE8, TWSG1, CHGA, TYK2, PKLR, M6PR,
GAS6, ASIC2, MSR1, SLC40A1, IL32, CSF1, CDH11, ITGA7, HTT, ABCB4, NANOG, DCLK3, SKAP2, FZD1, GREM1, SLC22A3, CDIPT, RICTOR, BPI, DLK1, SLC29A2, SCGB1A1, HJV, GLP1R, CYP27A1,
SLCO1B1, FLT4, KITLG, ZFYVE9, MSX2, TFR2, ARL6IP5, CX3CR1, HYAL2, PHYH, CNMD, POLDIP3, CYP3A4, L1CAM, HCRT, GJB6, SERPINB6, ABHD14A, KIR2DL1, WNT1, NTF3, PDGFC, ADSL, SPG7, EFEMP1,
FGF9, FLT3, MYLIP, NLRP3, NOD2, CX3CL1, TP63, CPB1, MUC3A, TFF3, ACVR2A, MMP26, KIR2DL3, CST4, CLEC3B, IL1R1, PHF12, PLA2G2D, FGF4, TTPA, EFEMP2, LAMB1, NOX1, HRH1, KCNJ10,
SERPINE2, HLA-DRB1, COL15A1, ENO1, C4A, RRBP1, RARRES2, ENG, CD58, CYP11B2, VAV1, GRN, A2M, PSRC1, CSTB, CPA6, COCH, CD59, FGF10, TERT, CCL18, CXCR1, IRS2, AMFR, GPC3,
GNA11, CXCR6, PTPN1, FAAH, HAVCR1, SCX, PRLR, ROCK1, PDGFA, CCL7, CYP2B6, ENPP3, TRPC1, CNTF, LRPAP1, ARG1, HSPA1A, TPH1, PLVAP, CARS1, KRT5, ID1, GNA15, CD209, APOL1,
SLC45A2, CDSN, CXCL11, ENTPD8, GRIA1, CILP2, NR1I2, NECTIN1, GRHL1, THBS4, FADS1, TTN, PPP1R12A, PRODH, HPN, HDAC9, CCKAR, TRIAP1, HABP2, S100A13, STAB1, FUT4, DRD3, RAP1B, FGFR4,
RETNLB, ANKH, CLDN5, JMJD6, LOXL4, SMUG1, ABO, SLC2A2, CALD1, OR10A4, RAC2, RNASE2, SCN4A, HAND2, CLEC1B, TLL1, HAND1, SERPINF1, GATA4, MAOB, ATN1, EFNB1, GPER1, ADAM9, TPM1,
SOAT2, EDNRB, TPM3, ADAMTS2, PNMA2, CCL19, CEBPB, EPYC, ITLN1, FSTL3, CCN6, SUMF1, ANOS1, CA1, AMTN, RBP3, RNASE1, PLIN2, POMGNT1, PIGR, SLC1A5, PTS, NRG1, SMTN, EFNB2,
CNOT2, SFN, BCKDHA, PYY, AXL, UTRN, FOXM1, LORICRIN, PLEK, HBE1, ROCK1P1, PAX7, S1PR3, KLK6, FSTL1, RYR1, SAG, WNT10B, PAH, CYP4V2, COL19A1, KIR2DL2, ADRB1, FGR, SRF,
MATN4, ATR, PNPLA3, KRT12, NFE2L2, CD6, TMSB4X, TXNL4B, AMY2A, FXYD1, GRIN2C, CORT, CD79B, CCR6, MYOCD, GLI1, SDF4, IL12A, TLR6, CTTN, SMOC1, NTF4, RB1, TAF1, ZNF469,
LMX1B, KLF4, CSF3R, WFIKKN2, GPR176, SFRP5, PTPN22, NFATC1, GOLPH3, GPR4, PFKM, CXCL3, CD22, ARSH, RPIA, CD46, FGL2, STX1A, MANF, KLK4, AQP2, GYPE, PTPRC, PRIMA1, TADA1,
FAP, BCR, TACR2, SMAD5, SLC18A2, CSF2RA, MKI67, ENGASE, SERPINA2, CXCL14, BCL2L11, FOSL1, HLA-G, PDGFD, IL10RB, MMRN1, ICAM3, WARS1, THOP1, CDKN1C, MEFV, SOX2, KLK5, CD33, DDC,
SAR1B, CCL21, SERPINB8, GNAS, TYMP, ALOX12, CEACAM1, SERPINA12, IL1R2, P4HA1, ADAM15, PTPA, RYK, EXT1, CLEC4D, CALCRL, VSX1, ACKR5, ATP11A, GSTP1, IFNL3, ATIC, S100A7, LRG1, SFTPB,
CDKN2B, CD2, PLAUR, LDLRAP1, GPANK1, HGD, EREG, CFHR5, CDKN2C, HGFAC, ZMPSTE24, P2RY1, ABCC1, AK6, SYNPO, WNT2, FADS2, GNAQ, PDE4A, CSF3, PAEP, CTF1, ANK1, DES, SPP2,
GBA1, SRPX2, COL5A3, PPY, PTPRB, SAA4, ADIPOR1, KLK8, KLF10, IRF5, LEF1, ANGPTL2, SLC16A3, ACKR1, CD247, PDGFRA, TMPRSS15, HYAL1, MGAT5, FGL1, NELL1, NME2, CD2AP, IGFALS, CHRFAM7A,
CD48, GDF11, PDXK, HSP90B1, ADGRE2, CRHR1, YWHAQ, CYP1A1, HMGA1, KLRC3, UBAP1, IL18RAP, CCL17, MAP2, HSF1, PAX3, SCN3A, SLC16A4, PLPP3, KRT20, KCNA4, BTK, CDH13, LIFR, EZR,
PRSS21, CSNK2B, ADGRE1, CXCL6, TYMS, FOXO1, EMILIN2, SCN8A, PROX1, PPAN, FREM3, ARHGEF12, COL25A1, NEUROD1, PRDX5, PVALB, MMP15, BDKRB2, CRYAB, HSD11B2, SLC1A7, IL4R, FZD5, CHRM3, GPC1,
F11, CALB1, KCNQ1, A4GALT, THBS3, DHFR, PAX6, GJB2, STX8, BIRC5, CTNNB1, TNFRSF18, CNTN2, SPOCK1, SNHG12, PER3, SLC4A3, ANXA7, TNS1, LRBA, DAD1, MMP20, COL27A1, FGF8, IL18R1,
SERPINA7, PRSS3, CXCL13, ATP6AP2, IL7, MLXIPL, GAD2, CBLIF, C1QTNF5, WNT9A, STIM1, GP2, PMEL, LCP2, GAP43, AGPS, SIGLEC9, SRR, SELENOS, FANCL, SPON1, GJC1, KCNA5, JAK3, ADRB3,
ODAM, LGALS3BP, DMBT1, BMPR2, CD200, GJB1, B4GALT6, EMP1, HSPE1, SEMA4D, ANTXR2, DAB2, SCTR, PTK7, P4HTM, TUFT1, POMT1, SMO, PEMT, AOC2, FZD2, CIB1, KCNJ4, MYCN, TNIP1,
RAMP1, SGK1, ATP7A, TWIST1, TFPI2, PRDX1, ANTXR1, GYPC, LPAR2, SPTA1, KCNA2, TNFSF15, FPR2, LSR, FCER2, ROS1, APLP2, BMI1, PNOC, CTSA, TMEM132D, PPARD, ABCC8, WFIKKN1, BTC,
FZD8, SPAM1, FCER1A, PTPRO, AEBP1, EFS, MTR, FZD7, RLN1, IDH2, GNLY, ELP1, PSENEN, TFF2, IGBP1, FKRP, YBX1, TNFRSF14, VEGFD, CDK5R2, SH2B3, IFNAR2, AHR, FOXA2, OAT,
ADORA3, NDUFAB1, SORL1, MAPK11, SLC3A2, ZNF384, PLA2R1, FGF5, DLL4, LDHA, TNFRSF12A, ATP1A1, FPR1, TNNI3, FGF19, SLC26A2, IL4I1, XYLT1, CYP19A1, SMOC2, VIL1, TRPV5, IFITM2, PLA2G6, PSMA7,
EIF3A, TNFSF4, SLC30A1, OR4F29, OMG, RXFP2, ADAMTS9, ADRA1A, MED28, LRP1B, DBH, PGLYRP1, C1QC, EPCAM, MRAP, SLC6A6, THUMPD1, SRGN, RRAS, HDC, KLK7, IL15, PHF1, CCN5, LARP6,
AKT2, CSK, ARHGEF1, GJA5, ECE1, MARK3, MST1, LGALS7, JUND, TRAF6, PTPRJ, MIB1, HLA-DQB3, MIXL1, MAN2C1, ABCB6, COLEC12, HACD1, GDF2, P4HA2, FTO, TNFRSF11A, SYT1, CUBN, SLC11A2,
MSX1, F13B, MPZ, CD74, XDH, LGALS13, TXNL1, NDST1, CCND2, XIAP, ADGRE3, KHDRBS3, C5AR2, BLOC1S4, CYS1, SMAD6, HSD11B1, MX1, GDF9, CA12, RBMS1, MMP17, LAMP2, RELA, HNF1A,
KCNJ3, PAX2, WNT2B, NLE1, CTSH, ATP6AP1, ADGRB1, ART1, FOSB, DNASE1, MBTPS2, CASP6, SPARCL1, KRT1, KRT4, PAK1, CCND3, SIGLEC14, AADAT, PNP, GNRHR, B3GALT6, RAPSN, IL23R, EPHB4,
ADIPOR2, IL18BP, GYPA, HADHA, MCRIP2, SRRM2, HLA-DRB4, NOVA2, IGLV3-10, H3-3B, H3-3A, HBB, REG3A, RFC2, CCL22, MFAP4, DAND5, BOC, SMPD2, TCHH, GZMA, SRRM1, IFNAR1, ATP2C1, HMGCS1,
GRIN2D, SOCS2, DRD4, CHIA, RUNX1, MYF5, CNTN1, H3-7, KRT15, WNT5B, CD1D, CCBE1, NCF1, ASGR1, AQP5, PKD1P6, LIPA, MNX1, G6PC1, ACSS2, CLCA1, GRM4, CA10, EPHB2, TREM1,
WNT11, AQP3, MECOM, SIGLEC7, IL33, MS4A1, SLC4A4, MSN, BDKRB1, MAP4, LCT, ALPI, KCNJ11, ACVR1, OXTR, ELOVL6, NONO, GHSR, CACNA1B, PYCR1, SLC6A3, TRIB1, CD7, LMNA, CCL8,
CSTA, STX4, S100P, NAPSA, SLC10A2, SERPINA6, GCH1, CYBB, VAX1, WNT10A, REG1A, CXADR, PDE1A, PDE9A, IFITM5, P2RY12, SLC20A2, PAX1, SLC5A7, MIR146A, SOSTDC1, COL6A5, TXNIP, INA, FCGR3A,
RHD, TGFBR3, MMUT, NDP, CD5L, KCNJ5, PIGA, TRHDE, BTG3, ASGR2, TEX14, MUC6, SPINK1, NKX2-1, TRPC5, S100A11, RALA, TRPM3, STAR, NOS1, TNFSF14, MAPKAPK2, DSC3, ASIC3, KMO,
ADA2, BMP5, PNPLA2, JUP, CXXC5, HEBP1, LGALS4, NME1-NME2, PRKN, WNT7A, FZD6, PLIN1, TBX2, SPOCK3, TUBA1A, CCL4L2, PAOX, PZP, TRAC, DDIT3, SLC29A4, ACCS, NRCAM, TBK1, TRPA1,
APOC4, BTNL2, HLA-DMA, LTB4R, SCOC, ATM, PC, CLPS, OPRL1, CCNB1, CYP2C9, PIDD1, CLDN11, TNFAIP3, FUT2, MYC, TRAF3IP2, GPR135, FANCB, FAM20B, HS6ST1, FAM20A, LY75, APOBR, SLC12A1,
DSG2, PTPRN2, LCA10, PEAR1, SLC4A1, SQLE, MYBL1, CD24, TAGAP, KIF6, MARCHF7, NOTCH2, IGLV7-43, PENK, ADAMTS10, CILK1, SIX1, MSLN, MICA, KNTC1, CCL4L1, OCM, EMG1, TECTA, SLC28A2,
CHKA, CBL, MLN, AIF1, RBFOX3, KCNJ1, TES, SLC6A7, ADAM33, TNFRSF21, NAT10, CEMP1, PCOLCE2, S1PR5, SPNS2, CFAP74, HDAC2, GPNMB, ABCC4, HPSE2, GSS, HNRNPD, SEMA7A, CHST3, DSC1,
NOTCH2NLA, HEY1, MUC17, CRIM1, NPTXR, WNT7B, DKK3, KIT, CHL1, SRI, S100A10, ORAI1, GDF10, ADH1B, MSMB, CACNA1H, CA3, TYROBP, KLF6, NFIX, SLC31A1, CCL24, CPN1, IGLV5-48, ACLY,
CRLF2, COASY, GAD1, RTN4R, PRB3, SNRNP40, UBR5, OCM2, KCNA1, MPI, ABCC2, CXCR5, AIFM1, MN1, NKX2-3, ATF2, ID2, TECTB, JUNB, IGSF1, GH2, CDK1, COL24A1, BMPR1A, KCNJ13,
CAND2, FLAD1, DST, FABP3, MLANA, SGCA, S100A6, CRYGD, MEGF6, C5, PKN1, F11R, CGA, EPHB1, PGC, PADI2, PDHX, HOXD3, ACTA2, GALNT2, OXT, AVPR2, OPLAH, CCL1, PLN,
NFIC, CARD9, A1BG, NR0B1, ZEB1, KLF5, MUC16, H4C3, H4C2, H4C1, H4C6, H4C5, H4C4, H4C12, H4C11, H4C9, H4C8, H4C15, H4C14, H4C13, PSEN2, H4C16, CARTPT, HSPA8, MGAT1,
CD72, RORC, IRF3, GLI2, CDCP1, TINAGL1, ABCC3, EIF4EBP1, RAPH1, PPP1R1B, MYLK3, GNAT3, PHB2, NTN4, DEFB4A, GSTM2, BEST1, PGK1, PNMA1, SCN2A, C3AR1, CORIN, MYH6, ABCC6, CHIT1,
CRISPLD2, ITPR1, MYH9, LARS1, PTGDR, RIGI, GRPR, MTAP, NCF1C, KRT16, BECN1, FADD, MDH1, ACVR1C, CACNA1G, GRIA2, KMT2A, TMTC1, BST1, AMD1, GJA4, PIGF, ECI1, SEM1, RAG1,
PIK3CG, LSS, ITPR3, NDUFB11, CDON, SNAP23, EFNA1, LHB, CLCN3, MDH2, HCN1, TSPAN16, GRAP2, ACAT1, KYNU, NPSR1, FKBP1A, ROCK2, IL10RA, ELF3, EPHA2, SHC2, KLRD1, PMP22, FLRT2,
CREB3L2, SGPL1, CLNS1A, MAF, CHN2, CLDN4, B4GALNT2, XPNPEP1, ITGA10, FZD4, CLCA2, HLA-DQB1, PTGIS, DAZAP2, PRDM5, AKT3, CYP27B1, CHST6, ANXA6, CCT4, COX8A, SHMT1, KLRB1, SCP2, SOX17,
NAA50, DKK2, STC2, GPRC6A, CDR1, CRK, ADAMTS14, CD27, NFKB1, FBP1, TRPC4, GP5, NPAT, DUSP6, RAPGEF3, YME1L1, SPHK2, IL2RG, UBE2K, NANP, KCNE1, IL17RC, PCDH11X, XYLT2, FOXC2,
RHCE, CTNNBIP1, HEY2, ST6GAL1, FSCN1, NRXN1, FAT1, TRPM6, PITX1, S1PR4, SUCLG2, NFIA, ADAM8, KCNJ12, SLC22A6, PCDH15, TRPM8, ANGPTL1, NUTM1, EPHA4, CYP1A2, ANXA4, ABCA7, KCNK2, ACVR2B,
NPC2, RPA3, MCHR1, ROBO1, IDH1, PTMS, ADAMTS12, UCP2, PHF6, NTSR1, RAMP2, CCR4, FOXF1, DCT, CD248, SMURF2, NCR3, CLCNKA, LIPI, LACRT, NMU, GATA6, TOP1, LAG3, PTPRU,
TFF1, CEACAM8, CD300LF, CMKLR1, HEPH, CAPNS1, NFIB, WFDC2, KRT13, SHC4, RARS1, NOD1, CKM, GIN1, FCMR, CALCOCO2, LTB, BMP2K, EGR3, CDH23, CEBPD, ATF4, S100A1, PKHD1, IFT122,
MUC12, TPT1, CPM, HCK, CCL23, PCDH11Y, MAP3K5, PSAP, CR2, CA14, RLBP1, ABCB11, RXRA, HTN3, HCN4, SACS, ADRA1B, DNM1, FAM20C, CANX, FADS3, CD8A, MIR145, SLC9A1, TLR10,
TICAM2, DSCAM, PAX4, SDHAF2, PDLIM7, EVPL, CYLD, OSMR, CS, TNFAIP6, MERTK, LTA4H, LMBRD1, PSAT1, PRDX6, SIX2, MARK2, SNN, DLX3, CCL15, HMMR, ROBO2, CASP7, TNFSF9, NPR3,
RAB1B, SLITRK1, SEZ6L2, FGF18, PPP1R3B, VIPR1, CDX2, ICOSLG, DSC2, PROK2, CSPG4, TPI1, HLA-DRB5, CALB2, STAP2, EFNA3, GZMM, COL22A1, GCLC, ID3, RAG2, MRPS7, NT5C1A, APLNR, NR0B2,
MIR17, LRIG1, ABCG4, GSTT4, EDN2, FUS, TREH, HDAC11, LAMC3, PTPRA, GIPR, BCL2A1, ACTN4, SOD1, KCNN4, CYBRD1, SIL1, CYP20A1, PARD6A, ADGRL2, ATP5F1E, RPS6KA1, RNH1, SMR3B, ITGA11,
C1QTNF1, DCX, GSTT1, SAR1A, SPN, GCGR, ENTPD5, C1QB, SCGB1D1, MLNR, CYP2D7, ATP6V0A2, PLP1, PNMT, OGT, CLEC12A, ANGPTL5, THADA, SLC17A5, RGS1, TMEM51, EMC3, ENPEP, HNF1B, ZBTB16,
HSPA9, RBM44, RBMS2, PLXDC1, TALDO1, FZD10, MIP, NAV1, ACO1, KLK14, SCNN1G, RAP2B, BLMH, INPP5D, CASK, FLOT1, TRPV3, NPTN, PLD2, HBD, RBSN, PTPRF, PRKAR1A, IL16, RNGTT,
DMP1, CYP2D6, OR10K2, SPTLC1, IL2RB, NUCLEOLIN, SHC1, FFAR1, APLP1, SFTPA1, ATXN3, ARF3, LGALS7B, IL7R, KLHL2, HCN2, S100G, ABAT, GALC, TSC22D3, CRYAA, SBK2, PRDX2, SMARCA2, PTK2B,
FAT2, KCNK5, NAGA, ADCY10, RGS5, SLC23A2, VPREB1, INSRR, TRPC7, BHMT, BACE2, HDLBP, MAGT1, HPGDS, NYX, SCAP, GLDN, ATP6V0A1, IRX2-DT, CAPN2, AGAP2, ISL1, RORA, GPHA2, SPTLC3,
ZNF346, UGT1A1, PLD1, CHRM2, KLRK1, DAO, MYRF, SORD, PDSS1, TGM5, COLEC10, GRIK1, IGSF9, AHCY, P3H2, PCYOX1, CERT1, TAS1R2, SLURP1, MAP4K5, VAPA, AXIN1, EGFL7, AK7, UGDH,
NALF2, CBY3, HSPA5, TNFRSF25, SPTLC2, OTOL1, APAF1, SLC7A4, PHB1, IL3RA, CLEC4E, ARRB2, NMB, NTRK2, AATF, EEA1, CYP1B1, UTS2R, CYSLTR2, TLR8, ELOVL2, GCNT4, OR10T2, GPT, IL9,
PPT1, PPP1R14A, MAZ, DOK7, TNFSF8, POC1A, RXFP4, HRC, ZYX, DUOXA1, FIBCD1, MC4R, HCCAT5, CIDEB, MGST3, KCNAB2, TAAR1, HMGCS2, NME3, UNC5B, B3GALT4, CAMK2B, STAB2, MIA3, HAL,
IGLV3-9, CHRNA1, IRGM, HHIP, AGTR2, CD82, CYCS, TREML1, IFITM1, GPR83, NCR1, AXIN2, CD300A, RAP1GAP, COLGALT1, CCR8, OPA1, CTH, SPRY1, DEFB104B, SCNN1A, ISG15, SLC44A2, ESX1, STARD8,
NAT8, ERF, HES5, OTOR, SOX10, UGP2, TMEM11, WDFY2, HNMT, WRAP73, EXOSC8, CFHR1, SNCA, CNR2, ZEB2, GPR162, CAMK2G, FNDC3A, GADD45B, PKD2, FCGRT, MYEF2, SI, TTC34, TNNT1,
NEUROG3, TSG101, SEMA3F, CCNI, TACR3, BCL6, ASS1, SLC20A1, GSTM1, ALG3, DCXR, FCAMR, PRKD1, TRAF3, TDO2, MYBL2, CTBS, TUBA1B, JAM2, LAT, SLC43A2, ATF6, AIRE, CD84, SLC16A7,
HNRNPU, PABPN1, FERMT1, OSTC, IFI30, LGR5, TBX15, SLC45A1, GPR171, CLTC, LARGE1, SP6, IFNA17, LBR, GYG1, CFI, MARCKS, SNCG, RBP1, LGALS8, PPP3R2, FBRS, FOXL2, MYB, ITGAX,
HDAC4, PAFAH1B2, SCN5A, LSM4, ADH6, OR10K1, ACSL1, STMN1, SLC7A6, CAV3, MIR98, GALP, SLC27A1, IDUA, HPGD, CNN1, LGALS9, HDX, PPP1R17, SLC7A2, IL31, AGO2, PATE1, SHF, PDIA3,
KDELR1, EFNA5, SEMA3C, LY9, VNN1, SLC16A10, CYP4A22, CLCN2, ADH7, ACVRL1, INF2, OASL, BMPR1B, ITGA9, PFN1, PRKCI, NRP2, TNFRSF10B, UMPS, RUNX3, EEF2, TSPAN1, CYP2C19, NFASC, KLK2,
EPGN, GML, PRND, GABRG2, BAMBI, PRSS12, ART3, SHD, RER1, MON1A, TMPRSS2, PLXNA1, DVL1, KRT17, ASNS, CACNA1S, LPIN1, MMEL1, PTPN2, PRSS30P, NAALAD2, EPHX2, KCNJ8, HADHB, MVK,
PTPRM, C9, GALK1, FECH, CLCA4, TM4SF5, STK11, RNF112, FRS2, CREB3L1, ARAF, NCF4, LILRA6, FKBP3, STAT5B, BTNL8, ZNF367, CSN1S2AP, ISM2, PCDHA4, HSPA12B, TIA1, GPR39, MRTFA, MYL2,
NME4, NPHP1, ATP2A2, MKX, MARCO, ARHGEF16, LITAF, CHRND, NOL3, CD3G, MSH6, RSPO2, HCRTR1, ESCO2, RHCG, GK, SAE1, SOS1, PLPP1, SPSB1, OSCAR, FAT3, ITIH2, ESM1, CYP51A1,
DENND2B, PHGDH, FOXO4, EN1, VWA2, MIR223, BSND, VIM, SUCNR1, VAMP2, BST2, CRHR2, TENM1, EPHB3, PTGFR, PIP, RAB27A, VHL, GJD2, STATH, IFIH1, PYCR2, OR51E2, SLC7A1, PKDCC,
CDR2, CASQ1, TFCP2, SEMA6C, CHRNE, BAK1, IL31RA, CREBBP, PPIC, PODN, HLCS, WNT6, FBLIM1, ACACA, RLN3, CLCNKB, PYCR3, SELENBP1, ARF6, TSPAN8, SLC5A2, OAS1, LYPD3, IL6ST, COLGALT2,
GHRHR, FOXP2, FRK, ANGPTL6, HOXB7, RPS6, COLEC11, CLDN3, BLK, CD99, DMRTA2, ENTPD7, KLF2, FAM163A, SERPINB12, OR4M2, IGLC1, SPINK6, EOGT, PELI3, ADGRG5, FKBP4, SYN1, SEMA5A, NEO1,
PDZK1, AZGP1, SPX, COQ6, COQ3, PSPH, AKAP5, MAFF, CYP4A11, TBCD, SRGAP3, CNTNAP2, CD3E, GANAB, SIX5, SLC15A4, PTOV1, LIN7A, ADH4, AMT, AGL, UNK, DUSP1, OGA, DNAI1,
MAT1A, GANC, NLRX1, TCIRG1, ADH1A, ME2, RIMS1, MPG, LDHAL6A, ME1, CA8
